NF-kappa B signaling pathway
Mus musculus, miEAA, KEGG mature

microRNAs (213):
mmu-let-7b-5p, mmu-let-7e-5p, mmu-miR-101a-3p, mmu-miR-106a-5p, mmu-miR-10a-5p, mmu-miR-10b-5p, mmu-miR-1187, mmu-miR-1192, mmu-miR-1195, mmu-miR-1198-5p, mmu-miR-1199-5p, mmu-miR-122-5p, mmu-miR-124-3p, mmu-miR-125a-5p, mmu-miR-125b-5p, mmu-miR-129-1-3p, mmu-miR-129-2-3p, mmu-miR-129-5p, mmu-miR-1306-5p, mmu-miR-135b-5p, mmu-miR-136-5p, mmu-miR-140-5p, mmu-miR-142a-3p, mmu-miR-143-3p, mmu-miR-144-3p,
mmu-miR-146a-3p, mmu-miR-146a-5p, mmu-miR-146b-5p, mmu-miR-149-5p, mmu-miR-150-5p, mmu-miR-155-5p, mmu-miR-15a-5p, mmu-miR-16-5p, mmu-miR-17-5p, mmu-miR-181a-5p, mmu-miR-182-5p, mmu-miR-185-5p, mmu-miR-188-3p, mmu-miR-1895, mmu-miR-1896, mmu-miR-1904, mmu-miR-195a-5p, mmu-miR-1969, mmu-miR-1971, mmu-miR-1981-5p, mmu-miR-19a-3p, mmu-miR-19b-3p, mmu-miR-1b-5p, mmu-miR-203-3p, mmu-miR-204-5p,
mmu-miR-205-5p, mmu-miR-208a-5p, mmu-miR-20b-5p, mmu-miR-210-3p, mmu-miR-216a-5p, mmu-miR-216b-5p, mmu-miR-223-3p, mmu-miR-23a-3p, mmu-miR-24-3p, mmu-miR-26a-5p, mmu-miR-26b-5p, mmu-miR-27a-3p, mmu-miR-27b-3p, mmu-miR-290a-5p, mmu-miR-291b-3p, mmu-miR-292a-5p, mmu-miR-296-3p, mmu-miR-297a-5p, mmu-miR-297b-3p, mmu-miR-297b-5p, mmu-miR-297c-5p, mmu-miR-298-5p, mmu-miR-29b-3p, mmu-miR-301b-3p, mmu-miR-3057-3p,
mmu-miR-3058-5p, mmu-miR-3064-5p, mmu-miR-3067-5p, mmu-miR-3068-5p, mmu-miR-3077-3p, mmu-miR-3082-5p, mmu-miR-3085-3p, mmu-miR-3087-3p, mmu-miR-3089-5p, mmu-miR-3097-3p, mmu-miR-3097-5p, mmu-miR-3098-3p, mmu-miR-30e-5p, mmu-miR-31-5p, mmu-miR-3100-3p, mmu-miR-3101-5p, mmu-miR-3105-3p, mmu-miR-3106-5p, mmu-miR-324-3p, mmu-miR-326-3p, mmu-miR-329-3p, mmu-miR-330-5p, mmu-miR-339-5p, mmu-miR-340-5p, mmu-miR-342-3p,
mmu-miR-344d-3p, mmu-miR-344e-3p, mmu-miR-3473a, mmu-miR-3473c, mmu-miR-3473d, mmu-miR-3475-3p, mmu-miR-34a-5p, mmu-miR-34b-5p, mmu-miR-351-5p, mmu-miR-3572-3p, mmu-miR-362-3p, mmu-miR-362-5p, mmu-miR-367-3p, mmu-miR-377-3p, mmu-miR-381-3p, mmu-miR-384-3p, mmu-miR-410-3p, mmu-miR-425-5p, mmu-miR-429-3p, mmu-miR-433-3p, mmu-miR-449a-5p, mmu-miR-450b-5p, mmu-miR-451a, mmu-miR-465a-5p, mmu-miR-465b-5p,
mmu-miR-465c-5p, mmu-miR-466a-3p, mmu-miR-466a-5p, mmu-miR-466b-3p, mmu-miR-466c-3p, mmu-miR-466d-3p, mmu-miR-466d-5p, mmu-miR-466e-3p, mmu-miR-466e-5p, mmu-miR-466f, mmu-miR-466f-3p, mmu-miR-466f-5p, mmu-miR-466g, mmu-miR-466h-5p, mmu-miR-466i-3p, mmu-miR-466i-5p, mmu-miR-466j, mmu-miR-466k, mmu-miR-466l-3p, mmu-miR-466l-5p, mmu-miR-466m-3p, mmu-miR-466m-5p, mmu-miR-466n-3p, mmu-miR-466n-5p, mmu-miR-466o-3p,
mmu-miR-466p-3p, mmu-miR-466p-5p, mmu-miR-466q, mmu-miR-467e-5p, mmu-miR-467f, mmu-miR-467g, mmu-miR-467h, mmu-miR-468-3p, mmu-miR-489-3p, mmu-miR-495-3p, mmu-miR-497a-5p, mmu-miR-503-5p, mmu-miR-509-5p, mmu-miR-5108, mmu-miR-511-3p, mmu-miR-511-5p, mmu-miR-5113, mmu-miR-5114, mmu-miR-5124a, mmu-miR-5125, mmu-miR-5129-5p, mmu-miR-5133, mmu-miR-5135, mmu-miR-539-3p, mmu-miR-539-5p,
mmu-miR-541-5p, mmu-miR-542-3p, mmu-miR-543-3p, mmu-miR-544-5p, mmu-miR-546, mmu-miR-669c-3p, mmu-miR-669f-3p, mmu-miR-669m-3p, mmu-miR-669m-5p, mmu-miR-669n, mmu-miR-672-3p, mmu-miR-674-5p, mmu-miR-679-5p, mmu-miR-692, mmu-miR-693-3p, mmu-miR-703, mmu-miR-704, mmu-miR-705, mmu-miR-706, mmu-miR-709, mmu-miR-717, mmu-miR-743a-3p, mmu-miR-743b-3p, mmu-miR-758-3p, mmu-miR-759,
mmu-miR-764-5p, mmu-miR-7a-1-3p, mmu-miR-7a-2-3p, mmu-miR-7a-5p, mmu-miR-7b-5p, mmu-miR-871-5p, mmu-miR-873a-5p, mmu-miR-876-5p, mmu-miR-877-5p, mmu-miR-881-3p, mmu-miR-882, mmu-miR-9-5p, mmu-miR-92a-2-5p
